TRPC5 (Homo sapiens): relations recorded in MSigDB transcription factor motif sets

TRPC5 has its expression controlled by FOXO4; GATA4; GTF2A1; GTF2A2; HNF4A; LEF1; PAX4; PPARA.